Organism: Rattus norvegicus
Source: NCI-Nature Pathway Interaction Database, Enrichment Map gene sets
Note: members projected from human orthologs

Genes (38):
- Eif2a (eukaryotic translation initiation factor 2A)
- Vegfa (vascular endothelial growth factor A)
- Pdgfb (platelet derived growth factor subunit B)
- Hgf (hepatocyte growth factor)
- Ins2 (insulin 2)
- Pik3r1 (phosphoinositide-3-kinase regulatory subunit 1)
- Eif2ak2 (eukaryotic translation initiation factor 2-alpha kinase 2)
- Met (MET proto-oncogene, receptor tyrosine kinase)
- Csf1 (colony stimulating factor 1)
- Csf1r (colony stimulating factor 1 receptor)
- Egfr (epidermal growth factor receptor)
- Pias1 (protein inhibitor of activated STAT, 1)
- Stat5b (signal transducer and activator of transcription 5B)
- Atr (ATR checkpoint kinase)
- Stat6 (signal transducer and activator of transcription 6)
- Ptpn2 (protein tyrosine phosphatase, non-receptor type 2)
- Crebbp (CREB binding lysine acetyltransferase)
- Lman1 (lectin, mannose-binding, 1)
- Egf (epidermal growth factor)
- Pik3cb (phosphatidylinositol-4,5-bisphosphate 3-kinase, catalytic subunit beta)
- Ptpn1 (protein tyrosine phosphatase, non-receptor type 1)
- Jak1 (Janus kinase 1)
- Jak3 (Janus kinase 3)
- Itgb1 (integrin subunit beta 1)
- Gab1 (GRB2-associated binding protein 1)
- Kpna2 (karyopherin subunit alpha 2)
- Sos1 (SOS Ras/Rac guanine nucleotide exchange factor 1)
- Rab4a (RAB4A, member RAS oncogene family)
- Src (SRC proto-oncogene, non-receptor tyrosine kinase)
- Stat3 (signal transducer and activator of transcription 3)
- Stat1 (signal transducer and activator of transcription 1)
- Itga1 (integrin subunit alpha 1)
- Insr (insulin receptor)
- Pdgfrb (platelet derived growth factor receptor beta)
- Kpnb1 (karyopherin subunit beta 1)
- Shc1 (SHC adaptor protein 1)
- Grb2 (growth factor receptor bound protein 2)
- Stat5a (signal transducer and activator of transcription 5A)

Pathway: Signaling events mediated by TCPTP
